Phenotype: decreased glucose import
Species: Schizosaccharomyces pombe
Database: PomBase single-locus phenotype annotations
Description: A cellular process phenotype observed in the vegetative growth phase of the life cycle in which the import of glucose into the cell is decreased with respect to wild-type.
Identifier: FYPO:0008015
Parent terms: is a abnormal glucose import

Genes whose perturbation gives this phenotype (2):
- ght2 (plasma membrane glucose/fructose:proton symporter Ght2): ght2delta (deletion, cell growth assay) PMID:35781263
- ght5 (plasma membrane high-affinity glucose/fructose:proton symporter Ght5): ght5delta (deletion, cell growth assay) PMID:35781263
